upper jaw mesenchyme
Mus musculus, Alliance of Genome Resources curated wild-type expression

Identifier: EMAPA:17929
Parent terms: is a jaw mesenchyme; part of upper jaw
Child terms with annotated genes: upper jaw tooth mesenchyme (66)
Aspect: anatomical structure

Genes expressed here (58):
- Gpx7 (glutathione peroxidase 7): (TS23, RNA in situ) PMID:21267068
- Gas1 (growth arrest specific 1): (TS23, RNA in situ) PMID:34796774; (TS22, RNA in situ) PMID:34796774; 1 more
- Lrp4 (low density lipoprotein receptor-related protein 4): (TS22, RNA in situ) PMID:21531785
- Dkk2 (dickkopf WNT signaling pathway inhibitor 2): (TS22, RNA in situ) PMID:21531785
- Efnb1 (ephrin B1): (TS21, immunohistochemistry) PMID:20844017
- Tmem132c (transmembrane protein 132C): (TS23, RNA in situ) PMID:21267068
- Bmp4 (bone morphogenetic protein 4): (TS21, RNA in situ) PMID:10704389; (TS21, RNA in situ) PMID:7577436; 1 more
- Cxcl12 (C-X-C motif chemokine ligand 12): (TS22, RNA in situ) PMID:10479460
- Frzb (frizzled-related protein): (TS22, RNA in situ) PMID:30256452
- Dkk4 (dickkopf WNT signaling pathway inhibitor 4): (TS22, RNA in situ) PMID:21531785
- Tgfb1 (transforming growth factor, beta 1): (TS23, immunohistochemistry) PMID:3320058
- Alx3 (aristaless-like homeobox 3): (TS22, RNA in situ) PMID:9676189
- Pax1 (paired box 1): (TS21, RNA in situ) PMID:8187635
- Id4 (inhibitor of DNA binding 4): (TS21, western) PMID:19349107; (TS22, western) PMID:19349107
- Spry2 (sprouty RTK signaling antagonist 2): (TS21, RNA in situ) PMID:34796774; (TS22, RNA in situ) PMID:34796774
- Dkk1 (dickkopf WNT signaling pathway inhibitor 1): (TS23, RNA in situ) PMID:38274045; (TS21, RNA in situ) PMID:38274045
- Id3 (inhibitor of DNA binding 3): (TS22, western) PMID:19349107; (TS21, western) PMID:19349107
- Il11ra1 (interleukin 11 receptor subunit alpha 1): (TS25, RNA in situ) PMID:21741611
- Id1 (inhibitor of DNA binding 1, HLH protein): (TS22, western) PMID:19349107; (TS21, western) PMID:19349107
- Crlf1 (cytokine receptor-like factor 1): (TS24, RNA in situ) PMID:15683542
- Dlx3 (distal-less homeobox 3): (TS22, RNA in situ) PMID:7893603
- Postn (periostin, osteoblast specific factor): (TS21, RNA in situ) PMID:15042709
- Axin2 (axin 2): (TS22, RNA in situ) PMID:15042511; (TS22, RNA in situ) PMID:34796774; 2 more
- Runx2 (runt related transcription factor 2): (TS22, RNA in situ) PMID:21531785
- Wnt5a (WNT family member 5A): (TS21, RNA in situ) PMID:19608221; (TS22, RNA in situ) PMID:21531785
- Tnfrsf19 (tumor necrosis factor receptor superfamily, member 19): (TS23, RNA in situ) PMID:21267068
- Shh (sonic hedgehog signaling molecule): (TS21, RNA in situ) PMID:34796774
- Wnt11 (WNT family member 11): (TS22, RNA in situ) PMID:21531785
- Nog (noggin): (TS21, knock-in reporter) PMID:22302143
- Sost (sclerostin): (TS21, RNA in situ) PMID:38274045; (TS23, RNA in situ) PMID:38274045
- Dmp1 (dentin matrix protein 1): (TS22, immunohistochemistry) PMID:25978185
- Smo (smoothened, frizzled class receptor): (TS22, immunohistochemistry) PMID:21859383
- Tgfb3 (transforming growth factor, beta 3): (TS23, RNA in situ) PMID:1723948; (TS24, RNA in situ) PMID:2015789
- Wnt6 (WNT family member 6): (TS22, RNA in situ) PMID:21531785
- Ptch1 (patched 1): (TS23, RNA in situ) PMID:34796774; (TS21, RNA in situ) PMID:34796774; 1 more
- Nbn (nibrin): (TS22, RNA in situ) PMID:10915761
- Lhx8 (LIM homeobox protein 8): (TS21, RNA in situ) PMID:9570771
- Maob (monoamine oxidase B): (TS23, immunohistochemistry) PMID:12900932
- Gli3 (GLI-Kruppel family member GLI3): (TS22, RNA in situ) PMID:9655803
- Limk1 (LIM domain kinase 1): (TS21, immunohistochemistry) PMID:21167960; (TS24, immunohistochemistry) PMID:21167960
- Amacr (alpha-methylacyl-CoA racemase): (TS23, RNA in situ) PMID:21267068
- Dner (delta/notch-like EGF repeat containing): (TS23, RNA in situ) PMID:21267068
- Lhx6 (LIM homeobox protein 6): (TS21, RNA in situ) PMID:9570771
- Lrp6 (low density lipoprotein receptor-related protein 6): (TS22, RNA in situ) PMID:21531785
- Dkk3 (dickkopf WNT signaling pathway inhibitor 3): (TS22, RNA in situ) PMID:21531785
- Sostdc1 (sclerostin domain containing 1): (TS22, RNA in situ) PMID:34796774; (TS21, RNA in situ) PMID:34796774
- Tgfbr2 (transforming growth factor, beta receptor II): (TS23, RNA in situ) PMID:8541216; (TS22, immunohistochemistry) PMID:7641785
- Barx1 (BarH-like homeobox 1): (TS21, RNA in situ) PMID:7669690
- Angptl1 (angiopoietin-like 1): (TS23, RNA in situ) PMID:21267068
- Msx1 (msh homeobox 1): (TS21, RNA in situ) PMID:7577436; (TS22, RNA in situ) PMID:7577436; 1 more
- Sned1 (sushi, nidogen and EGF-like domains 1): (TS22, RNA in situ) PMID:15162516
- Igsf10 (immunoglobulin superfamily, member 10): (TS23, RNA in situ) PMID:21267068
- Fbln1 (fibulin 1): (TS21, RNA in situ) PMID:8850569
- Osr2 (odd-skipped related 2): (TS21, RNA in situ) PMID:19389375
- Ephb3 (Eph receptor B3): (TS21, immunohistochemistry) PMID:20844017
- Apcdd1 (adenomatosis polyposis coli down-regulated 1): (TS21, RNA in situ) PMID:15465500
- Id2 (inhibitor of DNA binding 2): (TS22, western) PMID:19349107; (TS21, western) PMID:19349107
- Fgf4 (fibroblast growth factor 4): (TS21, RNA in situ) PMID:34796774

Further genes annotated to more specific terms (56):
- Slc26a1 (solute carrier family 26 (sulfate transporter), member 1)
- Tfap2b (transcription factor AP-2 beta)
- Lrrn3 (leucine rich repeat protein 3, neuronal)
- Dlx2 (distal-less homeobox 2)
- Reln (reelin)
- Yeats4 (YEATS domain containing 4)
- Timp1 (tissue inhibitor of metalloproteinase 1)
- Aldh1a1 (aldehyde dehydrogenase family 1, subfamily A1)
- Smad9 (SMAD family member 9)
- Runx3 (runt related transcription factor 3)
- Aldh1a2 (aldehyde dehydrogenase family 1, subfamily A2)
- Xbp1 (X-box binding protein 1)
- Hhip (Hedgehog-interacting protein)
- Dlx5 (distal-less homeobox 5)
- Hey1 (hairy/enhancer-of-split related with YRPW motif 1)
- Alcam (activated leukocyte cell adhesion molecule)
- Pcna (proliferating cell nuclear antigen)
- Smad1 (SMAD family member 1)
- Pcdhga12 (protocadherin gamma subfamily A, 12)
- Bmp6 (bone morphogenetic protein 6)
- Aldh1a3 (aldehyde dehydrogenase family 1, subfamily A3)
- Grem1 (gremlin 1, DAN family BMP antagonist)
- Ppp3r1 (protein phosphatase 3, regulatory subunit B, alpha isoform (calcineurin B, type I))
- Prnp (prion protein)
- Smoc2 (SPARC related modular calcium binding 2)
- Ptch2 (patched 2)
- Tfap2a (transcription factor AP-2, alpha)
- Slc26a2 (solute carrier family 26 (sulfate transporter), member 2)
- Wnt10a (WNT family member 10A)
- Hey2 (hairy/enhancer-of-split related with YRPW motif 2)
- Ppp3ca (protein phosphatase 3, catalytic subunit, alpha isoform)
- Lef1 (lymphoid enhancer binding factor 1)
- Bmp2 (bone morphogenetic protein 2)
- Ppp3cb (protein phosphatase 3, catalytic subunit, beta isoform)
- Bmpr1b (bone morphogenetic protein receptor, type 1B)
- Gli2 (GLI-Kruppel family member GLI2)
- Pax9 (paired box 9)
- Chrd (chordin)
- Dlx1 (distal-less homeobox 1)
- Prrx2 (paired related homeobox 2)
- Egr1 (early growth response 1)
- Msx2 (msh homeobox 2)
- Appl2 (adaptor protein, phosphotyrosine interaction, PH domain and leucine zipper containing 2)
- Kit (Kit proto-oncogene receptor tyrosine kinase)
- Crabp2 (cellular retinoic acid binding protein II)
- Rbp1 (retinol binding protein 1, cellular)
- Ncam1 (neural cell adhesion molecule 1)
- Fgf10 (fibroblast growth factor 10)
- Tbx2 (T-box 2)
- Kctd1 (potassium channel tetramerisation domain containing 1)
- Bmpr1a (bone morphogenetic protein receptor, type 1A)
- Snai1 (snail family zinc finger 1)
- Smad5 (SMAD family member 5)
- Zfp354c (zinc finger protein 354C)
- Gli1 (GLI-Kruppel family member GLI1)
- Itgb5 (integrin beta 5)
